Structure: larval olfactory receptor neuron Or74a
Species: Drosophila melanogaster
Database: Alliance of Genome Resources curated wild-type expression
Description: Larval olfactory receptor neuron (ORN) that expresses Or74a and outputs to larval uniglomerular projection neuron 74a in glomerulus 74a.
Identifier: FBbt:00100435
Synonyms: larval odorant receptor neuron Or74a; larval olfactory sensory neuron Or74a; larval ORN Or74a; larval OSN Or74a; ORN (Or74a); OSN (Or74a)
Parent terms: is a olfactory receptor neuron of dorsal organ

Genes expressed here (1):
- Or74a (Odorant receptor 74a): (larval stage, in situ reporter) PMID:19502424
